# LEPTOPHOS

Organism: Homo sapiens
Source: DSigDB
Evidence: PubChem bioassay activity

Targets (2):
- AHR (aryl hydrocarbon receptor): AhR Potency (uM) 11.7379 uM; Potency 27.306 uM
- CYP19A1 (cytochrome P450 family 19 subfamily A member 1)
